Organism: Homo sapiens
Source: miEAA, NPInter mature

microRNAs (1):
- hsa-miR-203a-3p

microRNA set: Ppp2ca
